Organism: Canis lupus familiaris
Source: Gene Ontology annotations (part 2 of 2)
Aspect: cellular component
Further genes annotated only to more specific terms: 4814
Evidence codes: EXP inferred from experiment; IBA biological aspect of ancestor; IDA direct assay; IEA electronic annotation; ISA sequence alignment; ISS sequence or structural similarity

Genes annotated directly: located in, IEA, continued:
EIF4A3, A0A8I3PFI9, COPG1, ABCF1, LOC106558045, TPD52L2, NCF2, ZFHX3, SNRPF, DNAI2, CDKL4, MEX3C, ALOX15B, CAMKK2, FBXL16, ILKAP, AFDN, PSMC5, TAX1BP3, A0A8I3NUP4, PITPNM2, TXN, A0A8I3N3R7, GATD1, TMED1,
PLD4, CAPNS1, PDE4A, EIF2D, ENGASE, FARP2, DTX2, PTGES2, PCM1, LOC119879134, SPATS2, SMCR8, ATP5MC3, CISD3, GPD1L, ARMCX3, COPZ1, DOCK10, JAK3, EEIG1, PLEKHM3, STXBP5L, STARD10, AARS2, SETX,
CAPN3, UNC5CL, A0A8I3MZE1, MAPKBP1, NUCB2, WASF1, CCT2, FAIM, ACAP3, CTNND2, STK31, BIN2, MFAP3L, A0A8I3NEG4, CLIP2, AMDHD1, URI1, RPL3, ANKS1A, SCFD1, LOC102152879, SLC30A7, KPNA5, CRB2, EYA2,
PHACTR4, A0A8I3PB37, CITED4, RAPGEF6, SOX14, WAS, CDC42EP4, CAPS, LOC483905, PLA2G4E, POLR3F, FAM193A, A0A8I3N021, ZFP36L1, EPS15, SMAD7, RBM45, TCF12, FAF1, LOC487015, MYO9A, HSCB, RIOK1, DNASE2B, MAST3,
NR3C1, MAP3K7, PSMC2, RPL14, VPS28, NCOA3, A0A8I3RZT1, ZNF252, WNT1, NEURL3, NEFM, CASQ2, A0A8I3NNM3, GOT1, CSK, HMGB3, CFAP276, THOC7, TUT7, MBNL2, CMA1, PSEN1, SSUH2, TACC2, ASCL2,
FLCN, DPF2, TENT4B, AP4S1, A0A8I3S4J1, PAOX, TRHDE, PRPSAP2, PIP4K2A, ILRUN, ECT2, CRBN, XPO6, CIDEA, NUDT16, MAP2, A0A8I3PQH9, A0A8I3NVG7, TACC1, TBX2, LDHAL6B, CCT6A, EXOSC10, A0A8I3MSE1, NKTR,
LDHC, NDC80, LOC106559663, POU5F1, ATP2B2, LOC100856299, ASRGL1, IFIH1, SAMD14, MICAL1, KRT85, A0A8I3Q8C5, PACSIN1, A0A8I3MH27, ARHGDIA, MTSS1, ALOXE3, PDGFRA, DYNC1H1, AFM, AVIL, SIRAL1, SPART, EFS, RAB2A,
PTGR1, NDUFAF6, PQBP1, A0A8I3NCT1, CCDC89, ELP6, C8orf88, LOC102153530, SPHK1, RITA1, OAS2, SYNPO, EIF4G1, GCN1, FHL1, HIPK1, PLEKHA8, FCHSD1, SMG5, RANBP17, LASP1, ZNF322, QPRT, BNIP2, GLIS2,
LMCD1, NLN, EEF2, EIF4EBP1, RAB7A, DBIL5, ASPA, ZNF346, ACOT13, ABHD14A, IFI44, NUMA1, XIAP, STK16, HSP90AB1, WNT2, STARD7, PYGM, ADAD2, A0A8I3MNX6, PTGES, NCF1, NKD1, UBAC1, CCT8L2,
HEXD, LOC119877744, AOX2, EPN1, A0A8I3P645, INPP4B, MPLKIP, PLIN5, MTX2, ATN1, TSTD1, MRPS27, PRKD3, BRSK2, AGFG2, PIWIL4, SEPSECS, PSMB8, APOB, CAPZB, SRSF3, BCAS3, PRKCH, LOC106559752, HDLBP,
SGSM1, BTBD2, DNAAF4, DHRS7B, A0A8I3MNV6, FRMD4B, ABI3, CTU2, PSMC1, PYCR2, CLUH, MAP3K5, DTX4, SYT8, SLC46A1, SKIC8, PAPOLA, CTHRC1, ACSL4, SAE1, SNX16, WRNIP1, PDZD11, PRKACB, CDK5RAP2,
HTT, LHB, DISP3, MMP16, NCBP3, RP2, FAM193B, CASP8AP2, HMGB2, SAV1, A0A8I3NEV9, PRKCZ, ZRANB1, A0A8I3PJH7, NLRC5, NES, DGKH, NEB, ACACA, STXBP4, LOC119878094, TMED10, HYLS1, IRF3, SPOUT1,
M1AP, TXNL1, SEC14L5, A0A8I3PQX3, CD36, TYR, MAPKAP1, LOC484191, AAGAB, DUSP29, SPINT2, TIPIN, A0A8I3NLM8, PFDN2, FAF2, MAPRE3, A0A8I3PYB1, INKA1, UTP11, AQP12, A0A8I3NGH1, ZNF622, NIM1K, LAMTOR2, STX3,
ATP2C1, UBAP2, A0A8I3N5A6, ADRA2A, SFTPD, PPIL2, A0A8I3P5G0, GULP1, THEMIS2, ISG20, KRT86, A0A8I3N0C6, CAV2, HEYL, FST, SGTA, TIGAR, INPP4A, IPCEF1, PLEKHO1, CCND2, PRXL2B, METTL13, LOC100687152, SGSM2,
MMP28, HSPBAP1, CASC3, SACK1A, LVRN, INTS5, RENBP, PINK1, EPB41L4B, RGS7, PRKCB, BBIP1, ZC3H14, TENT5C, NISCH, APC2, ABRAXAS2, MSRB1, A0A8I3N4W0, WWC2, SYNE1, A0A8I3P8X2, MYLIP, ATXN10, XRCC4,
NT5C1B, EIF3H, A0A8I3MXE7, LOC448801, PLK5, DDO, ARNT, GMPPA, DNAJC7, ALKBH3, PIWIL2, CASKIN2, INTS9, FRMD6, AAMDC, MPI, RYK, PARD6B, WNT16, DNPH1, CNOT4, PLAAT3, SNF8, SLC25A47, ARL8B,
HSPH1, ADI1, NR5A2, PPFIA3, DACH1, ATF4, LOC486353, TICAM1, INAVA, SOHLH2, PPP4R4, A0A8I3S7W7, A0A8I3Q8K4, FEM1C, EIF2B5, LOC100684393, CYTIP, A0A8I3PX40, ST6GALNAC6, FERMT1, LOC120285835, CASP10, CTSF, MEOX2, PDZD2,
TXNRD3, LOC119876965, ELAVL1, NTMT1, MTA1, A0A8I3MZW6, SERPINB9, TRIP4, MKLN1, STARD13, CDKL3, GPN3, PMVK, CPNE3, INPPL1, A0A8I3N564, CEPT1, LZTS1, KRT20, RAB27A, PTPN7, ARHGEF28, OSBPL1A, LRRC30, RPL22,
RGN, SIPA1L1, OPN5, LONP2, ISG15, ANKRD49, WDR7, UBE2Q1, ANGEL2, DTNA, A0A8I3NWB2, MELK, PRKCG, SACK1E, ENO3, DVL3, GPRC5D, GK2, BST2, GPRASP2, TNFSF13, SHC1, DDT, RGS9, GOLT1A,
WWP2, A0A8I3N806, PFKP, IDNK, ATP9A, NLRP5, NUCKS1, LOC119866928, NPAT, YWHAG, NANOS3, TIRAP, TGM5, AAMP, STK38L, PIP5K1B, A0A8I3Q402, ARHGAP44, ABCE1, MYO9B, LOC119876513, ACP6, LYPLAL1, TPRN, ARHGAP29,
GUCY1A1, RANBP1, KANK1, PTGS2, PLEKHA5, SRSF7, NF2, HMBOX1, SRI, TEKT1, PPP1R14A, CDC37, UNC13B, LOC119881670, FADD, SMU1, RABGAP1, PKNOX2, SSTR2, RPL10L, FMNL3, SMAD2, TRIM9, OTUD4, A0A8I3NWF1,
TDP1, RPL24, FBXO3, CFAP221, PSME1, ATP6V1A, RAD23A, SOX7, PPIL6, SPATA13, SAP18, ALDH18A1, TSC22D1, PCID2, RBM25, PTBP1, HELB, KRT78, ADPRS, FEZ1, A0A8I3NJS9, LOC611901, POLB, LYN, IL11,
A0A8I3PXJ2, ABHD5, LOC481709, PTTG1, ENO1, A0A8I3NVB7, LOC100685895, BLVRA, TUT4, A0A8I3NQP5, LOC100856762, KRT72, STC1, RALGAPA2, TESPA1, PPP1R15A, SRP9, DAZAP2, KRT84, TFIP11, PALM, MYO18A, TSSK2, LOC100856533, DGCR8,
PDCD4, APPL1, CDC37L1, ATP5MC2, PKN1, BOLA2B, PGM5, NHERF4, ANKRD6, LOC119881669, PPM1E, NMT2, DAPP1, SH3BGRL3, WDR48, RNF11, HMGCS1, SOS1, ZFP91, GGNBP1, NAA20, CNDP2, ABCA3, TBP, EPHX2,
ZNF268, XBP1, GPT, A0A8I3RU45, LOC102153919, ANKS1B, RASEF, A0A8I3P0W3, AGK, KPNA3, ANP32B, IRAG1, MRM1, A0A8I3PPL6, ST13, JRK, CCN3, GAD1, RNF10, PSMA3, DIS3L, GSDMA, EZR, FBXW12, PAN2,
EIF2S1, PLCD1, LOC119865194, PGPEP1, A0A8I3PMY7, UCHL3, DYNLL1, MRTO4, ARHGAP35, EIF3I, FBXO36, GYG2, EIF3E, PPA2, SYT11, CYTH2, RNF166, CIP2A, MON1B, RAP1A, POU4F2, LOC119868860, RRAGD, EIF3J, GPI,
TAF15, ATP2C2, GCSH, DPYSL4, CXXC5, SIVA1, RIN1, SMAD4, ACP1, RGS3, RAB3GAP1, LOC100682826, FIZ1, FANCI, SLC24A4, TMEM196, RNF146, PRSS33, RPL9, CTNNAL1, PTPN4, VPS16, TRIO, AKAP13, DOK4,
LOC609911, CEP57, PACSIN3, WDR77, CDK11, PGM1, LRRC58, CAPZA3, UEVLD, CNP, TAOK3, PRKAR2A, FOXO6, A0A8I3PGZ8, CTU1, MLLT11, LOC487375, CLIC6, GMNN, FRS3, FGA, ASB8, PARP15, ARHGAP33, CCDC141,
SAP25, EIF2AK2, E2F5, ICA1, CTSG, SPINT1, LOC474642, PAK2, IDI1, NDFIP2, OLA1, SOCS7, LOC477539, SH3BGR, KPNA4, LOC479600, A0A8I3PBR0, CD2BP2, TENT5B, RNF4, PHACTR1, NANOS2, DCP1B, RABL6, KCNAB2,
TERT, MAGEB10, SARM1, A0A8I3MWT2, CUTC, BRPF1, LOC482194, FBXO27, PPIH, RBKS, AHRR, SNCB, CD247, LOC607844, ZCCHC2, MDFIC, FES, PNPLA5, FOXR1, A0A8I3S9D5, IQSEC2, RPS6KB2, VCPIP1, EIF2AK1, TBK1,
KRAS, NFATC1, SBK1, EPB41L4A, RAB38, MTMR6, LIMK2, STEEP1, PA2G4, STRN3, PAK1, ACTA2, ARHGAP10, FBXO17, TELO2, TBX5, SFT2D1, TRNAU1AP, TMCO1, IPO13, GET3, SLC4A1, WHRN, HSF2, UBA6,
PSMD12, COL1A1, TAF8, ATP9B, ABLIM3, CIAO1, GOSR2, EIF4E1B, A0A8I3NL89, ERBB2, UBL4B, LSM1, TTC7A, TP53RK, CA13, MAPK8, LOC609469, SH2D4A, A0A8I3NG07, A0A8I3RTT0, A0A8I3PNA7, NOSIP, YTHDC2, TEKT5, MLXIPL,
FRS2, ALDH8A1, KYAT1, RMND5A, CARM1, CMAH, TTLL10, FBXO31, TTC5, STRBP, UBL4A, PLCD3, NIBAN1, STOM, CAPN8, GEMIN7, GLTP, STX19, PANK3, ATP6V1B2, ADH4, POU4F3, PSPH, PLCD4, MID1IP1,
CRYL1, SYNJ1, PLEKHA7, SH2B1, HIKESHI, DTX3L, AP5Z1, METTL21C, GRSF1, HIPK3, A0A8I3N669, RRAGB, TMC6, NDOR1, ASPM, PERP, A0A8I3P0X2, TEKTL1, STRIP2, WNT11, SCRG1, LTA4H, ANKS3, PTPN9, ZFYVE27,
C1D, OAS3, NUCB1, SHFL, MVB12A, RSU1, LOC119877792, CARMIL1, PNP, SDS, AKIRIN2, EPS8L2, KLHDC3, PRKCI, MLXIP, BABAM2, RBM22, TUNAR, AKR1B1, PARD6A, PIP4K2B, GFAP, DNAJC5B, LRRC41, CPE,
MTRF1L, A0A8I3S0P7, GHRHR, TOLLIP, IRF1, TMC8, PRSS50, EXOC5, SHPK, MAEA, ZBP1, ASPNAT, CYP26B1, DCTD, EXOC1, VAT1, A0A8I3MF17, NTRK1, MAB21L2, DHODH, LBH, DMRT1, PNPT1, PEA15, LOC481394,
E4F1, EXOSC8, GDF3, A0A8I3N1I0, SESN3, EEF1AKMT1, UPF3B, LARS1, FABP12, SND1, MRO, IFT81, LOC102152706, OTUD3, LOC100685290, ACE2, C9orf72, PARPBP, PPFIA2, WT1, YKT6, GDPD5, TOP2A, TICAM2, IRF6,
WDR41, FANCL, ABCA15, PTPA, OTUB1, CDH3, RAB29, A0A8I3Q9G0, NDFIP1, CDKL1, LHPP, C15orf39, AHR, CAMKMT, OSBPL2, AARS1, BABAM1, ASAP1, SPTBN5, CRLF3, ZKSCAN7, PARVB, A0A8I3PJM3, BNC1, KRIT1,
CCM2, DYNC2LI1, LSG1, RBM44, NUMB, EPN3, CDH5, RANBP3L, LZTS3, DHRS2, COPS3, RBX1, ZFP62, GAB2, SLFN14, EEF1D, LRRC51, GRIP1, A0A8I3PFZ3, ATG4C, LEF1, HNRNPAB, NRARP, SLC7A6OS, JPT1,
PCNT, EIF4G3, ANKZF1, A0A8I3PNK6, ARID3A, BHLHE41, BAALC, CSNK1G3, HNRNPR, URM1, LOC119868937, RMDN1, FABP3, RNF114, AIP, TGS1, SPRY4, RNF181, LOC610725, MEA1, LACC1, RCC1, LDHB, TPT1, SH2B2,
HNRNPL, VSX2

Genes annotated directly: located in, ISS; IEA (56):
- SRY (sex determining region Y)
- UBA52 (ubiquitin A-52 residue ribosomal protein fusion product 1)
- RPL18 (ribosomal protein L18)
- TES (testin LIM domain protein)
- MYC (MYC proto-oncogene, bHLH transcription factor)
- TP53 (tumor protein p53)
- HMGB1 (high mobility group box 1)
- MAP2K2 (mitogen-activated protein kinase kinase 2)
- KRT1 (keratin 1)
- MT1E (metallothionein 1E)
- RPS18 (ribosomal protein S18)
- GUCY1B1 (guanylate cyclase 1 soluble subunit beta 1)
- COMMD1 (copper metabolism domain containing 1)
- RPL19 (ribosomal protein L19)
- RPS3 (ribosomal protein S3)
- TFF3 (trefoil factor 3)
- RXRB (retinoid X receptor beta)
- PRCD (photoreceptor disc component)
- RAPGEF2 (Rap guanine nucleotide exchange factor 2)
- RPL36AL (ribosomal protein L36a like)
- RPL12 (ribosomal protein L12)
- RPL32 (ribosomal protein L32)
- CAV1 (caveolin 1)
- APP (amyloid beta precursor protein)
- RAC1 (Rac family small GTPase 1)
- RPL4 (ribosomal protein L4)
- RBM47 (RNA binding motif protein 47)
- DLG1 (discs large MAGUK scaffold protein 1)
- MT2A (metallothionein 1H)
- RAD51 (RAD51 recombinase)
- TRAPPC2 (trafficking protein particle complex subunit 2)
- SRP54 (signal recognition particle 54)
- RPS17 (ribosomal protein S17)
- RHOA (ras homolog family member A)
- CYP1A1 (cytochrome P450 family 1 subfamily A member 1)
- RABAC1 (Rab acceptor 1)
- FBXL15 (F-box and leucine rich repeat protein 15)
- KITLG (KIT ligand)
- ARHGEF40 (Rho guanine nucleotide exchange factor 40)
- COX17 (cytochrome c oxidase copper chaperone COX17)
- AMOTL2 (angiomotin like 2)
- SRP19 (signal recognition particle 19)
- ANP32A (acidic nuclear phosphoprotein 32 family member A)
- ALDH3A1 (aldehyde dehydrogenase 3 family member A1)
- OOEP (oocyte expressed protein)
- AQP1 (aquaporin 1)
- RAB8A (RAB8A, member RAS oncogene family)
- SRP72 (signal recognition particle 72)
- KRT2 (keratin 2)
- TMEM258 (transmembrane protein 258)
- CDC42 (cell division cycle 42)
- SOD1 (superoxide dismutase 1)
- PTHLH (parathyroid hormone like hormone)
- S100A4 (S100 calcium binding protein A4)
- PTEN (phosphatase and tensin homolog)
- EXOC6 (exocyst complex component 6)

Genes annotated directly: is active in, IBA | located in, IEA (1319):
MYH2, SMPD3, LRCH2, GLYCTK, ATG4B, UPRT, TNPO2, ARRDC5, BLM, NOXO1, PRKN, INTS3, GNA12, SNCG, HECW2, DAB1, AHNAK, MYLK2, MYH1, DAPK2, PIM3, A0A8I3MPJ5, A0A8I3PKF2, LOC100688940, EPG5,
A0A8I3S5A9, PPP1CC, TRIM22, ATE1, CD2AP, NECAB2, PCBP2, HPS5, MYO1B, NLRP14, ARHGAP39, UBR1, NT5C3B, WNK1, HOOK3, NAPEPLD, RSPRY1, ENDOV, SEC14L1, A0A8I3S4W3, RTP4, SHOC2, MTOR, TBKBP1, DCAF5,
DDX5, TTLL12, PKP1, STAT5A, MLF1, AK5, MTMR9, A0A8I3SBN4, SEPHS2, A0A8I3PHB7, CHODL, ANKRD54, CAST, MYO5B, LCP2, NSMF, FRZB, TRIM27, DNAJC9, NDRG1, ISCA1, CAVIN3, LOC119868428, A0A8I3P1R1, CALML6,
MCF2L, PRX, CTH, FCHO2, UFC1, MSRB2, PIK3C3, MROH8, OAZ3, TOB2, DYNLT2B, DMPK, APBA3, FNIP2, ZMYND19, RIMKLB, SNCA, PIK3C2A, TDP2, GYS2, HSPB6, STAT6, KHSRP, KIAA1191, ADGRV1,
TRIM63, ARHGAP28, IPMK, CAD, GAB1, SMPD5, MSRB3, KIAA1217, ARHGAP15, MAGI2, PDE6D, CYP2D6, DND1, MDH2, TNKS, CHAC1, A0A8I3PNN9, STYXL2, HERC4, OTULIN, PRKAG2, DDX60, OTUD7A, BTG2, NLRP3,
MYH7B, FGD6, EHD3, KLHL24, A0A8I3PNY6, CELF6, HDAC4, A0A8I3PH63, CLIC2, PLCB2, MAPK15, STK11, CELF1, A0A8I3Q8W7, DZIP3, FBXO2, RPS6KB1, PLAA, KIF16B, FSCN3, SULT1C3, PRPS1L1, GNA15, LOC119876038, STK26,
PRPS1, DUSP3, MSI1, APOBEC3Z3, HIF1AN, AFMID, MARK2, RECQL5, PSMB11, CAVIN1, KCMF1, FBXO32, DAZL, NT5C3A, ARHGEF10, PDXP, PRKAA2, LOC100684429, RCBTB1, PLCH1, NIF3L1, SAMD9L, QDPR, PKP2, PADI2,
IDO1, KANK2, MYH14, MTM1, LOC100688697, KIF5B, CCRL2, CSRP3, GCHFR, ZYX, OTUD7B, DDIAS, LOC106558389, FUBP3, ANXA13, GLE1, CDK18, PKMYT1, UBA5, CCNB2, PTPN22, PALMD, IRAK1, IRAK2, NRIP2,
ULK3, KCTD20, DYRK4, OPHN1, IP6K2, NR0B2, KCTD17, CHKA, PGP, CYP2U1, RABGGTA, PUM2, CYP2J2, TPRG1L, ATCAY, RARS2, A0A8I3MXD9, ANXA4, DRG1, MLF2, LOC612537, CCDC172, XPO4, DOCK4, CYP2B6,
DCAF6, HDC, LOC119867725, GRK5, PADI1, IBTK, A0A8I3RTE4, KLHL31, TREX1, LOC119868887, BOLL, SRRD, VPS4A, TUBB1, DUSP2, ROCK1, PARVG, MTIF2, DUSP18, RANBP9, GHDC, KLHL10, MYO1H, ARHGAP27, NELL1,
MEDAG, INTU, PPP4R1, TGM6, SCEL, FOXRED1, WEE1, RILP, CRY1, ITPKC, IP6K1, ARL4D, NNAT, PER1, TRIM50, RARS1, ALKBH1, JMJD6, LRRC8D, CDK6, BAG1, IKBKE, SERPINB8, ACTL7B, UCHL1,
CMPK1, FBXL14, LOC119878918, TPD52L3, TGFBRAP1, CAP2, MYH16, FBXO38, KATNAL2, C9orf50, RAF1, A0A8I3QXU3, PTAR1, HERC6, LOC491793, LRRC8A, PRKAG3, CDC42EP1, HOOK2, LOC100688076, NUDCD2, GSK3B, IGHMBP2, CARD14, DNAAF11,
PHYHIPL, DNM1L, VWA8, ARHGAP19, PCMTD2, A0A8I3P5Y5, HOOK1, PITPNA, SDCBP2, DTD2, PTGS1, JTB, MIOS, FBXO40, HUWE1, LOC119868748, DZIP1L, ITPK1, STK25, TNFAIP3, LAP3, ACTR5, CDADC1, ILK, ATG4A,
LOC476453, STYX, CDK17, APBB2, PHLPP1, MYH3, AZI2, NARS1, NEU3, HSPB2, HDAC10, CPEB4, TP53I13, NUDCD3, CRTC2, LOC608550, DHX36, DYNLT5, A0A8I3N8H4, PTTG1IP, THEMIS, ARL4A, A0A8I3Q3N7, MARF1, APOD,
NCK2, A0A8I3NBL5, PTPN3, LOC119870527, STK36, MAP3K13, CCDC40, A0A8I3NGB2, VBP1, ARHGEF37, UFM1, COPS5, ARHGEF7, GAD2, AKAP12, VASH1, ADARB2, TXNIP, CMYA5, MYO1G, CAVIN4, ARG1, CYP2C41, CDKN2B, CDH2,
FSCN1, APBB3, CAPRIN2, CCDC78, PHYHIP, ADAP1, ARHGEF11, DOCK2, CCNO, TIFA, RNF144A, SPHKAP, CYP2W1, EGLN2, GMPPB, CSNK1G2, BRINP1, ASB15, PTPN13, AZIN1, SVIL, ARRDC2, DTD1, ATM, MAP4K2,
SYAP1, CIAPIN1, RNF144B, A0A8I3NS85, AREL1, GRK1, LOC119865728, CDC7, KIF18A, MACC1, AXDND1, DMWD, MAPK8IP1, PLEKHA2, KALRN, CLIC3, MPV17L, IKBKG, A0A8I3Q7M7, AIFM2, MYH15, CASP9, SEH1L, CBS, MTMR2,
CDC16, LNX1, KLC4, YWHAQ, DNAAF6, DYNLT4, ARAP1, AGO1, CAPN2, IFT20, A0A8I3PL04, DRC9, AGO2, TRIM7, NLRP6, A0A8I3N3D5, CAT, TDRD9, ANXA8L1, GNAI3, UPF2, BNIPL, ANKLE1, GTPBP6, MYO18B,
ASB3, KLHL41, SHQ1, NLRP12, RECQL4, LGALS12, MYH7, CDC42BPG, ARHGAP4, LOC100683481, RNF135, RNF123, DHX58, DOCK3, BASP1, APBB1, RIPK4, DNM3, BCDIN3D, UNC45A, CPOX, RANBP10, MIB2, CAPN5, CDC25A,
PIK3C2B, TIPE2, RGS12, PITPNB, SMAP2, CTPS2, A0A8I3NVY8, A0A8I3P3K6, SH2D7, ACOT7, ACADM, SRCIN1, DNAJC21, TSNAX, LOC119867035, RTP3, DACT1, PFAS, FGD2, CAPN11, SMURF1, ADARB1, EPRS1, LOC100687983, MCM3AP,
CA1, LMNTD1, SRSF6, PLAAT5, A0A8I3ML28, GTPBP3, ARPP21, ISCU, PITHD1, DOCK1, CAP1, MSRA, ALS2, NUMBL, SERTAD1, TTC12, UBR3, NMI, ACBD4, DCP2, HDHD2, RPTOR, PXK, MVP, WDR11,
A0A8I3S5N9, ACSBG2, SPEM1, PFDN6, A0A8I3PI24, CA3, SH2D2A, DGUOK, MMACHC, PJVK, DUSP13B, CYP2C18, KLHL35, CAPN12, LOC102154317, S100P, EFCAB9, GPCPD1, A0A8I3NY67, LOC119865107, KSR2, BTG3, ARF5, SRARP, BRINP2,
A0A8I3N0Q9, PPP2R1B, DCK, KCTD2, HERC3, SKAP2, TSSK5, ALKBH8, WDR20, SKIL, FERRY3, ELP3, ACADL, NEU1, CDK2, KNTC1, SRPK3, MT-III, HIPK4, CYP2S1, MAPK1, FAM89B, NDUFA10, DEF6, EXD2,
DNMT3A, IMPA1, NUDT3, LOC484492, MYH11, NAGA, MARK4, AK6, IMPDH2, SULT1D1, ZCCHC3, GNPDA1, STMN2, A0A8I3NQJ9, WHAMM, GADL1, PACSIN2, LOC119875993, CDK4, EIF5B, NDRG3, PCBP4, LOC119864477, ANKK1, FKBP6,
AASS, ECPAS, SIAH2, C3orf22, SPATA24, NCK1, SKI, MYO7A, LOC102157101, FBXL20, NEDD1, SART3, VAV2, RASSF3, CARS1, CIROP, MOB1B, PIH1D2, PPP4R2, MMAA, HECW1, MACF1, FBXL17, TIPE3, KANK4,
MOK, GRAP2, HEBP2, PAFAH1B3, BLMH, MCF2, A0A8I3N9N4, FBXO44, PTPN1, YWHAE, A0A8I3S3W4, PRPS2, S100A10, LOC119870888, A0A8I3NY26, PRPSAP1, BTG1, KBTBD2, MTMR1, ADCY10, UBE2D1, EGLN1, LOC100856028, ADAD1, CASP6,
CHUK, STMN4, LOC610105, AKAP3, MPV17, ADSS2, FHOD3, TLN1, TRMT5, TRMT112, CRTC1, ADAR, HIPK2, WWC3, KYNU, AK8, TNNI3K, UBA2, A0A8I3P6S3, CRYM, LRCH1, ANXA10, CA7, AGBL5, WWP1,
SPA17, ACTL7A, PSMB1, A0A8I3Q5I9, OAZ1, CFAP418, NLRP10, RNF111, IGF2BP3, LIPT1, SKOR2, TUBB3, A0A8I3SCQ1, GNA13, A0A8I3NGQ0, LRRC59, MPDZ, CA5B, DZIP1, A0A8I3N0A5, CNBP, IGF2BP1, ABTB1, CDC25C, SUCO,
CELF3, A0A8I3PS29, SIK1, KEAP1, PLS1, ADSS1, SH2D6, ARHGAP9, AIRIM, CHEK2, TNFAIP8L1, DUSP26, DACT3, CHAT, AHSP, SLBP, DHX30, LLGL2, LGMN, PER3, RNF14, AFG1L, UBASH3B, ANXA1, PRKRA,
NEU4, CA5A, TAOK2, PRKAB2, DUSP4, DYNLT3, NELL2, A0A8I3PDC8, A0A8I3NQH0, MAP3K20, TARBP2, CST3, LOC119876011, TESK2, PDCL, PCYT2, A0A8I3PSW1, PITPNC1, GYS1, PRR11, GDPGP1, GLA, APIP, CYP2F1, CERKL,
SERPINB6, SIK3, RSRC1, CRKL, NPPB, TIMCC, CPEB3, TTI1, ARRDC1, LOC489647, ZAR1L, MTMR11, VRK2, GRB14, DCAF8, ADAP2, POLG2, APOBEC2, CCNG2, UBE4A, EIF4ENIF1, STK3, FBP2, SH2D4B, ODAD4,
MAPK8IP2, LOC102152171, SSH1, PLAAT1, SH3BP4, MAPKAPK5, HASPIN, MTMR12, LOC483960, PARP14, UNC45B, MSMP, DNAJB3, HLCS, ZPR1, ALDH3B2, STK39, CYP2E1, CABYR, PSAT1, NFKBIE, MAPKAPK2, LIX1, A0A8I3PJ77, FGD1,
CELF5, TRIM21, S100A1, AGAP2, ENSA, PIK3CD, PLEKHH2, MAP4K5, RMDN2, A0A8I3PXR2, A0A8I3N0P9, LOC100688441, RSAD1, WWC1, ETNK1, NUDC, NEDD4, ITSN2, SBF1, AGA, MYO1F, DYRK2, MYH4, TRIM11, CDK15,
PVALB, PIK3C2G, CFAP65, RGCC, QTRT1, TSEN2, BRAF, PDPR, EEF1E1, FBXO5, CAMK1, BICC1, PAFAH1B2, DDHD1, KBTBD6, STK11IP, CCNA2, EIF2AK3, PABIR3, PUS3, LOC119877135, LOC102156511, HABP4, A0A8I3S221, PLK3,
KLHL2, SIAH3, A0A8I3S2H0, MYH8, CLIC4, MOCS3, GNAS, ANKS6, SFRP4, GPN2, LOC491817, PUS10, DACT2, A0A8I3NVC2, LOC119878428, CAPN1, CAMK1D, ARAP3, ZNRF2, CAPRIN1, CAPN15, PDCL2, MSTO1, RIMKLA, METTL23,
GRK7, LRRC8B, TRIM32, NCCRP1, FHOD1, A0A8I3NLR5, TRIM67, UBASH3A, MMUT, A0A8I3ML56, PPP1R12C, KARS1, LOC484507, AKAP11, FGD5, HMBS, SH3PXD2B, RGS11, SACK1B, CCR5, AGTPBP1, EVPL, ARRDC3, ZAR1, LRRC8E,
PBLD, A0A8I3NQX9, TPD52L1, PIM2, CDK5, EHD1, BRINP3, GALT, GAS2L2, A0A8I3NVK3, AGFG1, LOC119867319, MAP3K10, SPATA2L, RPS6KA5, TSNAXIP1, GLMN, SPMIP9, UPF3A, CST11, CCDC125, HSH2D, DSP, SPAST, TSR3,
LOC119868770, DST, MCC, PLAAT4, NPM2, STAT3, CRADD, FGD3, MKKS, MYO1A, PARP4, CARS2, TRIM38, CRY2, ODAM, LOC119869173, FNIP1, LOC119881359, NPPA, KIF13B, HOMER1, FNDC3A, LOC119877428, BRAP, MYLK,
CST8, ZMYND10, GNA14, PPP3CA, MYO5C, MAGI3, MEIOC, HEXIM2, ZNG1, STAT2, LGSN, GNAT2, CMTR2, CLPB, MROH1, PRDX5, ARHGAP1, LOC487974, HERC5, CDV3, KATNA1, CDC42EP2, ARL1, MYO1E, CRTC3,
TOB1, HSPB7, PFN2, PRUNE2, HSPA1A, KSR1, APOBEC3Z1, CCDC50, ANXA2, ZFAND2B, DUSP21, NDRG2, SKAP1, ODC1, TLN2, ETNK2, PPP4C, STAT4, GSK3A, A0A8I3MW62, A0A8I3NS06, STMN3, NLRP8, MOS, HDAC6,
FBXO10, CCND3, KANK3, DYNLT1, JMJD4, ITPKA, LOC119869240, SASH3, FPGS, DSPP, ACSBG1, OCRL, ANXA3, CCDC184, PRKAG1, FTSJ1, DNA2, CACTIN, PCF11, BYSL, OSGEP, KIF20B, SPG11, UBR2, PLK1,
BEX5, LOC119879078, EHD4, A0A8I3MSR4, A0A8I3RU64, ULK2, LOC484977, A0A8I3PTW6, PDIK1L, LZTFL1, PI4KA, DDIT3, FBXO11, NPEPL1, MTMR10, ALDH3B1, A0A8I3PA33, ACAD11, VWCE, CTPS1, HENMT1, MAPK6, DAPK3, DDHD2, FBXO6,
TRIM55, TBC1D13, CCDC88A, DTYMK, XPO7, BAG5, ASPSCR1, GSTO2, NUDT4, THNSL1, DUSP1, GNPDA2, GLCCI1, KATNAL1, TRIM10, ANXA9, CSAD, TRMT9B, PRXL2A, MROH2A, PTPN2, NKD2, GARS1, DOCK5, CAPN10,
MARK3, SH3PXD2A, RPIA, A0A8I3ND75, PERM1, GNAQ, LRCH3, PKP3, LLGL1, MCF2L2, CHAC2, DUSP5, LOC119876205, OPTN, CCR3, HDDC2, MPHOSPH8, APRT, PRRC1, MYEF2, WNK2, ARHGEF38, A0A8I3MH03, ERI1, MAGI1,
RBFOX1, TESK1, BIRC7, SULT1C4, RWDD1, MAPK7, FEZ2, PFN3, CCDC88C, PIK3CG, ARHGEF6, UPF1, TEX26, SLBP2, A0A8I3N1C2, A0A8I3RTB2, NCF4, HUNK, DUSP16, TK2, A0A8I3NXL7, FGD4, MBTPS2, CAMK1G, DRG2,
LRCH4, A0A8I3NL40, FIGNL1, PASK, GSTCD, IPO5, PRKAA1, HOMER3, WDR6, A0A8I3NYV8, ASB14, DPH7, LOC102152612, A0A8I3S0P8, MYO6, CARD11, DENND11, NSUN2, CCR2, LOC119877302, REPS2, RASSF2, MSI2, GLUL, DNAAF2,
DUSP10, MAPK9, SMURF2, ZFAND2A, RIPOR1, RNF217, CMPK2, MROH7, ZFAND1, SAMSN1, GAS2L1, TRIP6, GAK, CAVIN2, RIPK1, SKOR1, MARCKS, NEDD4L, ITPKB, ARRDC4, CDK3, TUBB4A, WDTC1, KIF18B, BIRC2,
OPA1, PADI6, TNKS2, CAPN13, MYH13, WRN, AKAP4, CDK2AP1, DUSP6, CARHSP1, RUFY3, BZW1, MAPK10, CDK5R1, CARD9, ENC1, GNAT3, ARHGAP18, PRC1, ANKRD37, LIMK1, STXBP5, STUB1, LOC119865722, HPS3,
A0A8I3RU47, PRKAB1, NLRP9, DHPS, NAA15, APBA1, TTBK2, MT4, TRAF4, NEU2, KCTD5, A0A8I3S3J3, SYNE3, MTHFS, PSTPIP2, SEC23IP, BDH2, RMDN3, RPRM, ARL4C, LOC119868744, DNMT3L, SUFU, FSCN2, VASH2,
PSTPIP1, HAAO, CAPN6, CLMN, TARS1, PFDN4, ITCH, ADAT2, FRAT1, SULT1E1, TRIM6, DNPEP, CDC123, A0A8I3NQY1, PPP1R1B, EEF1AKMT2, LOC475111, TBCC, ADIG, A0A8I3NSF5, ARHGAP8, PKP4, SHTN1, DUS2, MROH2B,
AANAT, LIMS1, PRAME, XPO1, LGALS8, TRIM68, LIX1L, CDC42EP3, JMJD7, RNF182, GADD45A, MROH6, CYP2D15, IDO2, CDC42EP5, GNAZ, LOC119865014, SPATA2, WNK4, CDC27, A0A8I3N445, SERBP1, BTG4, SULT2B1, RECQL,
ZMYND8, A0A8I3PNW4, PAWR, MROH5, PYM1, CELF4, FGF1, CNEP1R1, MROH9, USP21, GNAI1, CDKN2C, INCA1, LOC119868890, A0A8I3RUT4, RIPK2, DUSP19, ACOT12, PER2, PFN1, A0A8I3N5C3, AK1, KIF3C, DCUN1D3, ARHGEF5,
UCKL1, RASD1, A0A8I3PK56, MEFV, FBXO48, TPD52, ARRB2, ACMSD, PFDN5, PPP1R1A, PNPLA1, NECAB1, CCR1, A0A8I3S4R2, NTMT2, IP6K3, A0A8I3P9Q7, EGLN3, PPP1R16B

Genes annotated directly: located in, IEA; ISS (40):
ADRA1A, ADRA1B, AGL, AR, BCL2, BDNF, BGLAP, BRCA1, CASP4, CD34, CLN3, CLU, DES, DSG1, DSG3, EPB41L5, ESRRA, FTO, GALK1, HPRT1, IL1A, KRT10, NFKB1, PDGFRB, PKHD1,
PPARG, PRKACA, PRKCD, RARA, RPE65, RPL13A, RPL15, RPL23, RPL27, RPS11, SETD3, SMN, SRP68, TGFB1, VHL

Genes annotated directly: is active in, IEA (32):
BLVRB, CARD6, CGAS, DPP8, FBXO28, FBXO41, GALNT3, INPP5D, IRS2, KCTD10, KLHDC1, KLHDC10, LATS1, LATS2, MVD, NPR2, NQO1, RC3H2, SLC1A1, TAB1, TAB2, TANK, TAX1BP1, TIFAB, TRAF7,
TRMT1, TSLIG1, UCMA, USP16, USP38, USP5, VPS54

Genes annotated directly: part of, IEA (11):
FOS, HAS3, CHD1, CXADR, CDC5L, NPHP4, RGS4, HAS2, PAF1, RGS16, CDK1

Genes annotated directly: is active in, IEA | located in, IEA (43):
AMBRA1, ATG3, BTK, CNOT7, CUL4A, DHX16, EIF4EBP2, EP300, FBXW8, FEM1A, FRK, GMEB1, GZMB, KCNQ1, LCK, LOC100686569, MAP3K8, PPP2CA, PSMA2, PSMA7, PSMB2, PSMB3, PSMB4, PSMB5, PSMB6,
PSMB7, RASA1, RNF2, RNF7, RNH1, SMAD6, SMYD5, SOX4, STRN4, TNIP2, TRIM14, TRIM25, TRIM45, TRIM65, TSSC4, USP25, YARS1, ZAP70

Genes annotated directly: colocalizes with, IEA | located in, IEA (5):
- DVL1 (dishevelled segment polarity protein 1)
- ID2 (inhibitor of DNA binding 2)
- MMP14 (matrix metallopeptidase 14)
- NCAPD2 (non-SMC condensin I complex subunit D2)
- OAS1 (2'-5'-oligoadenylate synthetase 1)

Genes annotated directly: is active in, IBA; IEA | located in, IEA (17):
CASP7, FASN, IKBKB, IPO4, OXSR1, PIK3CB, PLEC, PRDM1, SENP7, TRAF2, TRIM23, UBA7, UBR5, ULK1, VAV1, YRDC, ZNRF1

Genes annotated directly: is active in, IBA | located in, IEA; ISS (16):
TUBG1 HSPB8 DSTYK CDH1 AICDA LGALS3 MYH9 ARHGEF12 DNMBP RAN GNA11 NUDT1 CCND1 WEE2 TH EPM2A

Genes annotated directly: is active in, IBA; IEA (7):
- DENR (density regulated re-initiation and release factor)
- KLHL6 (kelch like family member 6)
- MOB1A (MOB kinase activator 1A)
- RNF39 (ring finger protein 39)
- TRAF5 (TNF receptor associated factor 5)
- TUBA8 (tubulin alpha 8)
- UBR4 (ubiquitin protein ligase E3 component n-recognin 4)

Genes annotated directly: is active in, IBA | located in, ISS; IEA (18):
BIRC3 NME2 SULT1B1 CRYAA ATG4D NME1 MDM2 TUBD1 NLK MTPN FTL NEDD9 MYO1D HSPA9 GNAI2 FTH1 SULT1A1 BIRC5

Genes annotated directly: located in, IEA | part of, IEA (4):
CASK MAF1 PRMT5 RPGRIP1L

Genes annotated directly: located in, ISS (7):
- ACTR1A (actin related protein 1A)
- CCL3 (chemokine (C-C motif) ligand 3)
- GAPDH (glyceraldehyde-3-phosphate dehydrogenase)
- HSPD1 (heat shock protein family D (Hsp60) member 1)
- PDGFB (platelet derived growth factor subunit B)
- PODXL (podocalyxin like)
- VEGFA (vascular endothelial growth factor A)

Shown not to apply (1):
- PM20D2 (peptidase M20 domain containing 2): is active in, IBA

GO term: cytoplasm
The contents of a cell excluding the plasma membrane and nucleus, but including other subcellular structures.
Identifier: GO:0005737
Parent terms: is a cellular anatomical structure; part of intracellular anatomical structure
Child terms with annotated genes: cytoplasmic ubiquitin ligase complex (11); protein phosphatase type 1 complex (23); cytoplasmic exosome (RNase complex) (12); cytoplasmic cyclin-dependent protein kinase holoenzyme complex (1); phagophore assembly site (36); polkadots (2); mitochondrion (1612); vacuole (537); endoplasmic reticulum (1405); endoplasmic reticulum-Golgi intermediate compartment (70); Golgi apparatus (1081); cytosol (2830); eukaryotic translation initiation factor 2 complex (6); eukaryotic translation initiation factor 2B complex (6); eukaryotic translation initiation factor 3 complex (16); eukaryotic translation elongation factor 1 complex (4); nascent polypeptide-associated complex (7); cytoplasmic microtubule (97); neurofilament (4); cell cortex (225); acetolactate synthase complex (1); phosphorylase kinase complex (5); protein farnesyltransferase complex (1); Rab-protein geranylgeranyltransferase complex (5); phenylalanine-tRNA ligase complex (4); eukaryotic translation initiation factor 4F complex (19); sarcoplasm (56); glutamate-cysteine ligase complex (2); translation release factor complex (3); membrane coat (82); SNARE complex (46); SCAR complex (8); PAN complex (2); cytoplasmic vesicle (1498); N-terminal protein acetyltransferase complex (11); Atg12-Atg5-Atg16 complex (6); proteasome storage granule (2); methylosome (10); pICln-Sm protein complex (13); SMN-Sm protein complex (12); Scrib-APC-beta-catenin complex (1); keratohyalin granule (3); cytoplasmic ribonucleoprotein granule (186); UFD1-NPL4 complex (2); microbody (111); RAVE complex (3); contractile muscle fiber (178); multi-eIF complex (2); tricarboxylic acid cycle heteromeric enzyme complex (13); electron transfer flavoprotein complex (2); perinuclear region of cytoplasm (394); signal recognition particle (33); Ski complex (1); germ plasm (19); phagophore (3); histone mRNA stem-loop binding complex (2); FHF complex (5); paraferritin complex (1); translation initiation complex (1); cytosolic translation preinitiation complex (21)
